microRNA set: FBLN1
Species: Homo sapiens
Database: miEAA, miRTarBase mature

microRNAs (1):
- hsa-miR-30a-3p
